Gene list: H3K4me3_CD3 Primary Cells (part 2 of 2)
Species: Homo sapiens
Database: Harmonizome dataset Roadmap Epigenomics Histone Modification Site Profiles
Set type: histone modification site profile
Association: gene-histone modification site profile associations by modification of histone near gene in cell or tissue
Measurement: histone DNA-binding by ChIP-seq

Genes, continued:
MIR564, MIR572, MIR574, MIR596, MIR611, MIR623, MIR636, MIR658, MIR718, MIR760, MIR933, MIS18A, MISO1, MIX23, MIXL1, MKI67, MKNK1, MKRN2, MKS1, MLF1, MLH1, MLH3, MLKL, MLLT6, MLNR,
MLPH, MMAA, MMAB, MME, MMP11, MMP16, MMP23B, MMP28, MMS19, MMS22L, MMUT, MN1, MND1, MNS1, MNT, MOAP1, MOB1A, MOB1B, MOB3C, MOB4, MOCOS, MOCS1, MOCS2, MOCS3, MOGAT1,
MOK, MON2, MORN1, MORN2, MORN5, MOS, MOSMO, MOSPD2, MOXD1, MPC1, MPHOSPH10, MPHOSPH6, MPI, MPLKIP, MPND, MPP3, MPPE1, MPST, MPV17, MPV17L2, MPZL3, MRC2, MRE11, MRFAP1, MRM2,
MRM3, MRNIP, MROH6, MROH8, MRPL12, MRPL13, MRPL14, MRPL15, MRPL17, MRPL2, MRPL20, MRPL24, MRPL3, MRPL32, MRPL36, MRPL38, MRPL39, MRPL4, MRPL42, MRPL43, MRPL44, MRPL45, MRPL45P2, MRPL46, MRPL9,
MRPS11, MRPS14, MRPS16, MRPS18A, MRPS2, MRPS21, MRPS23, MRPS24, MRPS27, MRPS35, MRPS7, MRPS9, MRRF, MRTFA, MRTFB, MSANTD3, MSANTD4, MSH3, MSMO1, MSRA, MSTO1, MSX2, MT1A, MT1F, MT1G,
MT1H, MT1JP, MT1M, MT3, MTAP, MTARC2, MTBP, MTCH1, MTCH2, MTCL3, MTCP1, MTERF1, MTERF2, MTERF4, MTFP1, MTFR1, MTFR2, MTG2, MTHFD2L, MTHFS, MTMR10, MTMR14, MTMR2, MTMR7, MTMR8,
MTMR9, MTNAP1, MTR, MTRFR, MTSS1, MTURN, MTX1, MTX3, MUL1, MVB12A, MVD, MVK, MX1, MXD1, MXD3, MXRA7, MXRA8, MYBBP1A, MYBL1, MYBL2, MYCBP, MYCBPAP, MYH10, MYH7B, MYL6B,
MYLK, MYO18A, MYO1B, MYO5A, MYO5B, MYO5C, MYO6, MYO9A, MYO9B, MYOF, MYOM2, MYORG, MYPOP, MYRF, MYRIP, MYSM1, MYZAP, MZT1, MZT2A, MZT2B, N4BP2, N4BP2L2, NAA25, NAA38, NAA40,
NAA50, NAA80, NAALAD2, NAB1, NAB2, NACAD, NACC1, NACC2, NADK2, NAGPA, NAMPT, NANOS1, NANP, NAP1L3, NAP1L5, NAPEPLD, NAPSB, NARS2, NAT10, NAT14, NAT16, NAT9, NATD1, NAV1, NBEAL1,
NBR2, NCAPD2, NCBP1, NCBP2, NCCRP1, NCDN, NCMAP, NCOA7, NCSTN, NDC80, NDE1, NDN, NDP, NDRG4, NDUFA10, NDUFA12, NDUFA13, NDUFA2, NDUFA5, NDUFA7, NDUFA8, NDUFA9, NDUFAF1, NDUFAF2, NDUFAF4,
NDUFAF6, NDUFAF8, NDUFB1, NDUFB3, NDUFB9, NDUFC1, NDUFS1, NDUFS4, NDUFS5, NDUFV3, NEBL, NECTIN1, NECTIN2, NEDD4, NEDD4L, NEDD8, NEDD8-MDP1, NEFL, NEIL2, NEIL3, NEK1, NEK10, NEK11, NEK2, NEK4,
NEK5, NEK9, NELFB, NELL1, NEMP2, NEO1, NES, NET1, NEU1, NEU3, NEURL1, NEURL1B, NEURL2, NEURL3, NEURL4, NEUROD4, NEUROG2, NEUROG3, NEXN, NF1, NFASC, NFAT5, NFE2, NFKBIB, NFKBID,
NFRKB, NFU1, NFYA, NGDN, NGLY1, NHEJ1, NHERF2, NHLRC4, NHSL1, NHSL2, NHSL3, NIBAN1, NIBAN3, NICN1, NICOL1, NID2, NIM1K, NINL, NIP7, NIPA1, NIPAL1, NIPAL4, NIPBL, NIPSNAP1, NIPSNAP3A,
NIPSNAP3B, NIT1, NIT2, NKAIN2, NKAPD1, NKD2, NKIRAS1, NKRF, NKX3-1, NLRP14, NMB, NMBR, NME4, NME6, NME7, NME9, NMNAT1, NMNAT3, NMT1, NMT2, NMU, NMUR1, NNAT, NOA1, NOAZFP,
NOC3L, NOC4L, NOCT, NOD1, NOL3, NOL6, NOL7, NOL8, NOP14, NOP16, NOP2, NOP9, NOPCHAP1, NOTCH3, NOVA1, NOVA2, NOXA1, NPAS1, NPB, NPC2, NPDC1, NPL, NPLOC4, NPM1, NPM2,
NPM3, NPPC, NPR3, NPRL3, NPTX1, NPTX2, NPTXR, NPY1R, NPY4R, NR1H2, NR2C2, NRF1, NRGN, NRIP1, NRIP3, NRP2, NSD1, NSDHL, NSL1, NSMCE2, NSMCE3, NSRP1, NSUN2, NSUN3, NSUN5,
NSUN5P2, NSUN7, NT5C1A, NT5C2, NT5C3A, NT5C3B, NT5DC3, NTAN1, NTF3, NTHL1, NTN4, NTNG2, NTRK1, NTRK2, NTRK3, NTSR1, NUB1, NUBPL, NUDC, NUDCD1, NUDT1, NUDT11, NUDT12, NUDT13, NUDT15,
NUDT16, NUDT16L1, NUDT17, NUDT2, NUDT21, NUDT22, NUDT3, NUDT6, NUDT7, NUDT8, NUDT9, NUF2, NUFIP1, NUMA1, NUMB, NUMBL, NUP107, NUP133, NUP160, NUP205, NUP210L, NUP214, NUP54, NUP58, NUP62CL,
NUP85, NUP88, NUP93, NVL, NXF1, NXNL2, NXPE3, NXPH4, NXT1, OAF, OASL, OAT, OBI1, OCA2, OCIAD1, OCRL, OGDH, OGDHL, OGFRL1, OLA1, OLFML2A, OLFML2B, OMA1, OPA3, OPHN1,
OPLAH, OPN3, OPTN, OR2L13, ORAI2, ORC2, ORC5, ORC6, ORMDL1, ORMDL2, OS9, OSBP2, OSBPL1A, OSBPL3, OSBPL6, OSCP1, OSGEP, OSGEPL1, OSM, OSMR, OSR2, OSTC, OSTM1, OTOP2, OTUB2,
OTUD3, OTUD4, OTUD6B, OVCA2, OVOL2, OXGR1, OXLD1, OXNAD1, OXSR1, P2RX1, P2RX5, P2RX5-TAX1BP3, P2RY2, P3H1, P3H4, P4HA2, P4HA3, PA2G4, PAAF1, PABIR1, PABPC1L, PABPC3, PABPC4L, PACRG, PACRGL,
PACS2, PACSIN1, PACSIN2, PACSIN3, PADI2, PAF1, PAH, PAIP2B, PAK1, PAK1IP1, PAK4, PAK6-AS1, PALD1, PALS1, PALS2, PAMR1, PAN3-AS1, PANX1, PAPLN, PAPOLB, PAPOLG, PAPSS1, PAPSS2, PAQR3, PAQR4,
PAQR5, PARD3, PARD3B, PARD6B, PARP14, PARP15, PARP2, PARP9, PARPBP, PARS2, PARVA, PASK, PATJ, PATL1, PAX7, PBK, PBRM1, PBX1, PBX3, PC, PCBD2, PCCA, PCDH17, PCDH18, PCDH19,
PCDH9, PCDHA1, PCDHA6, PCDHAC1, PCDHGB5, PCED1A, PCIF1, PCLO, PCMTD1, PCNP, PCNT, PCNX2, PCOTH, PCSK1N, PCTP, PCYOX1L, PCYT1A, PDCD10, PDCD11, PDCD2, PDCD2L, PDE3A, PDE4A, PDE6D, PDE8B,
PDGFA, PDGFC, PDGFD, PDGFRB, PDGFRL, PDHA1, PDHX, PDIK1L, PDK3, PDLIM2, PDLIM4, PDLIM5, PDLIM7, PDP1, PDSS1, PDSS2, PDXDC1, PDXDC2P-NPIPB14P, PDZD11, PEA15, PEBP1, PEG10, PELO, PEMT, PER2,
PER3, PERP, PES1, PET100, PEX1, PEX10, PEX11A, PEX11G, PEX12, PEX13, PEX16, PEX39, PEX5L, PEX7, PFDN1, PFDN2, PFKFB4, PFKM, PFN2, PFN4, PGAP1, PGAP3, PGAP6, PGBD1, PGBD2,
PGCKA1, PGD, PGF, PGGT1B, PGLS, PGLYRP2, PGM2, PGM2L1, PGM3, PGM5, PGPEP1, PGS1, PHAF1, PHB1, PHC1, PHETA1, PHF1, PHF11, PHF14, PHF20L1, PHF21B, PHF24, PHF5A, PHIP, PHKA1,
PHKA2, PHKB, PHKG2, PHLDA3, PHOSPHO1, PHOSPHO2, PHOSPHO2-KLHL23, PHOX2A, PHTF1, PHTF2, PI4KB, PIAS2, PIAS3, PIAS4, PICALM, PICK1, PIDD1, PIEZO2, PIGA, PIGF, PIGG, PIGH, PIGK, PIGM, PIGP,
PIGU, PIGV, PIGX, PIGY, PIGZ, PIK3AP1, PIK3CA, PIK3CD-AS1, PIK3R2, PIK3R4, PIKFYVE, PILRA, PILRB, PIN4, PIP4K2C, PIP4P2, PIP5K1B, PIP5KL1, PIR, PITHD1, PITPNB, PITRM1, PJA2, PKD2, PKD2L2,
PKDCC, PKIA, PKMYT1, PKN1, PKN2, PKN3, PLA2G12A, PLA2G4C, PLA2R1, PLAA, PLAAT1, PLAAT3, PLAAT5, PLAG1, PLAGL2, PLBD1, PLBD2, PLCB1, PLCD3, PLCXD1, PLD1, PLD3, PLEK2, PLEKHA3, PLEKHA7,
PLEKHA8P1, PLEKHG3, PLEKHG6, PLEKHH1, PLEKHH2, PLEKHJ1, PLEKHM1P1, PLGRKT, PLIN3, PLK2, PLK4, PLOD1, PLOD2, PLOD3, PLPP4, PLPP5, PLPP6, PLPPR1, PLPPR4, PLPPR5, PLRG1, PLS1, PLSCR4, PLXDC2, PLXNA3,
PLXNA4, PLXNB2, PMAIP1, PMEL, PMF1, PMF1-BGLAP, PML, PMM1, PMPCA, PMS1, PMS2, PMS2P2, PMS2P4, PMS2P5, PMVK, PNISR, PNKD, PNMA8A, PNO1, PNPLA3, PNPLA4, PNPLA5, PNPT1, PNRC2, POC1A,
POC5, PODNL1, PODXL, POGK, POGZ, POLA1, POLA2, POLB, POLD2, POLD3, POLDIP2, POLE3, POLG, POLL, POLQ, POLR1A, POLR1C, POLR1E, POLR1G, POLR1H, POLR2F, POLR2J, POLR2J3, POLR2L, POLR2M,
POLR3C, POLR3D, POLR3E, POLR3F, POLR3K, POM121C, POM121L2, POMC, POMK, POMP, POMZP3, PON1, PON2, PON3, POP1, POP4, POP7, POPDC1, POPDC3, POR, PORCN, POT1, POU2AF1, POU2F2, POU3F1,
POU3F4, POU6F1, PP12613, PPARG, PPCS, PPDPF, PPFIA1, PPFIBP1, PPHLN1, PPID, PPIEL, PPIH, PPIL4, PPIL6, PPL, PPM1E, PPM1J, PPM1L, PPME1, PPP1R12C, PPP1R13B, PPP1R14C, PPP1R1A, PPP1R21, PPP1R2B,
PPP1R2C, PPP1R36, PPP1R37, PPP1R3C, PPP1R3G, PPP1R42, PPP1R8, PPP2R1B, PPP2R3A, PPP2R3C, PPP2R5E, PPP3CA, PPP3CA-DT, PPP4R1, PPP4R4, PPT1, PPWD1, PRC1, PRCC, PRCP, PRDM10, PRDM10-DT, PRDM14, PRDM16, PRDM2,
PRDM4, PRDM5, PRDX4, PRDX5, PRELID1, PRELID2, PREP, PREPL, PREX2, PRH1-PRR4, PRICKLE4, PRIM2, PRKAA2, PRKAB1, PRKACB, PRKAG1, PRKAR2A, PRKAR2B, PRKCI, PRKCZ, PRKDC, PRKN, PRKRA, PRKRIP1, PRLHR,
PRMT1, PRMT5, PRMT9, PROCR, PROK2, PRORSD1P, PRPF31, PRPF4, PRPS2, PRR11, PRR14, PRR19, PRR29, PRRC1, PRRG1, PRRG4, PRRT1, PRRT4, PRRX2, PRSS12, PRSS27, PRSS3, PRSS30P, PRTFDC1, PRXL2A,
PRXL2C, PSD2, PSD3, PSEN1, PSKH1, PSMA2, PSMA3-AS1, PSMA7, PSMA8, PSMB1, PSMB10, PSMB2, PSMB4, PSMB7, PSMC3, PSMC3IP, PSMC5, PSMC6, PSMD10, PSMD11, PSMD13, PSMD14, PSMD3, PSMD5, PSMD7,
PSMG1, PSMG3, PSRC1, PSTK, PSTPIP2, PTCD1, PTCD2, PTCD3, PTCH2, PTDSS1, PTENP1, PTER, PTGER1, PTGR2, PTGS1, PTGS2, PTH2R, PTMS, PTOV1, PTPDC1, PTPMT1, PTPN1, PTPN14, PTPN18, PTPN23,
PTPRD, PTPRE, PTPRG, PTPRM, PTRHD1, PTS, PUDP, PUM3, PURA, PURG, PUS7L, PVR, PVT1, PWP1, PWWP2A, PWWP2B, PYCR1, PYGL, PYGM, PYHIN1, QARS, QNG1, QPCT, QPCTL, QRSL1,
QSOX1, QTGAL, QTRT2, R3HDM4, RAB11FIP2, RAB11FIP4, RAB12, RAB13, RAB15, RAB1B, RAB20, RAB21, RAB23, RAB27B, RAB28, RAB33B, RAB35, RAB36, RAB38, RAB39A, RAB3A, RAB3B, RAB3C, RAB3IP, RAB40B,
RAB40C, RAB4B, RAB4B-EGLN2, RAB5A, RAB5C, RAB6C, RAB6D, RAB9A, RAB9B, RABEP2, RABEPK, RABGGTA, RABL2A, RABL2B, RABL3, RAC3, RAD1, RAD17, RAD18, RAD21-AS1, RAD23A, RAD50, RAD51, RAD51AP1, RAD51B,
RAD51C, RAD52, RAD54B, RAD54L, RAD9A, RADX, RAET1K, RAI14, RALA, RALBP1, RALY, RALYL, RAMAC, RAMP1, RAMP2, RAN, RANBP10, RANGAP1, RAP1GAP, RAP1GDS1, RAP2A, RAP2B, RAP2C, RAPGEF3, RAPGEF4,
RAPGEF5, RAPGEFL1, RARB, RARG, RARRES1, RARS1, RASA2, RASGEF1A, RASGEF1C, RASGRF2, RASGRP4, RASIP1, RASL10B, RASL11B, RASL12, RASSF4, RASSF5, RASSF8, RAVER2, RAX, RB1, RB1CC1, RBBP4, RBBP7, RBBP8,
RBFA, RBFOX2, RBIS, RBM11, RBM12B-AS1, RBM18, RBM19, RBM20, RBM22, RBM24, RBM25, RBM3, RBM34, RBM39, RBM41, RBM43, RBM47, RBM48, RBM8A, RBMS2, RBMX2, RBMXL1, RBP1, RBPMS, RBSN,
RBX1, RCAN1, RCBTB1, RCC1L, RCE1, RCL1, RCN2, RCOR3, RDH10, RDM1, REC8, RECQL4, RECQL5, REEP2, REEP3, REEP5, REEP6, RELA, RENBP, RER1, RERG, RET, RETREG2, RETSAT, REV1,
REV3L, RFC1, RFC2, RFC3, RFC4, RFC5, RFESD, RFK, RFT1, RFWD3, RFX3, RFX8, RFXANK, RFXAP, RGL2, RGS1, RGS17, RGS2, RGS22, RGS5, RGS6, RGS9, RGS9BP, RHBG, RHCG,
RHEBL1, RHOBTB1, RHOBTB3, RHOD, RHOT1, RHOV, RHPN2, RIBC2, RIC3, RIC8B, RIDA, RIIAD1, RILPL1, RIMKLA, RIMOC1, RIMS1, RIMS3, RING1, RINL, RIOK1, RIOK2, RIOX2, RIPK4, RIT1, RITA1,
RMC1, RMI2, RMND5B, RNASEH1, RND2, RNF103-CHMP3, RNF115, RNF121, RNF138P1, RNF139, RNF157, RNF170, RNF175, RNF180, RNF181, RNF185, RNF20, RNF207, RNF25, RNF31, RNF32, RNF32-DT, RNF8, RNFT1, RNGTT,
RNLS, RNMT, RNPC3, RNPEP, RNPS1, RNU11, RNU4ATAC, RNU6ATAC, RO60, ROCK1P1, ROPN1B, ROPN1L, RPA2, RPAIN, RPAP1, RPAP2, RPAP3, RPF1, RPGR, RPGRIP1L, RPIA, RPL10, RPL23AP7, RPL23AP82, RPL24,
RPL26L1, RPL27, RPL28, RPL32P3, RPL34, RPL36AL, RPL37A, RPL39L, RPL7A, RPL7L1, RPL8, RPL9, RPP25, RPP30, RPP38-DT, RPP40, RPPH1, RPS12, RPS23, RPS27L, RPS28, RPS5, RPS6KA2, RPS6KA3, RPS6KB1,
RPS6KC1, RPUSD1, RPUSD4, RRAGB, RRAGD, RRM2, RRM2B, RRN3, RRN3P2, RRP15, RRP7BP, RRP9, RSF1, RSL1D1, RSPH1, RSPH14, RSPH3, RSPH4A, RSPRY1, RTF2, RTKN2, RTL10, RTL5, RTL8C, RTN1,
RTN4IP1, RTN4R, RTTN, RUFY2, RUNDC3A, RUNDC3B, RUNX2, RUSC1, RUSC1-AS1, RUSC2, RUSF1, RUVBL1, RWDD2A, RWDD3, RXFP3, RXYLT1, RYBP, S100PBP, S1PR3, S1PR5, SACK1B, SACK1F, SACS, SALL2, SAMD10,
SAMD12, SAMD13, SAMD15, SAMD5, SAMD8, SAMD9, SAMM50, SAMSN1, SAMTOR, SANBR, SAP18, SAP30, SAP30BP, SAR1B, SARS1, SARS2, SASH1, SASS6, SAV1, SAXO2, SAYSD1, SBDS, SBF2, SBSPON, SC5D,
SCAF11, SCAMP1, SCAND3, SCAP, SCARNA16, SCD5, SCFD1, SCG3, SCG5, SCIN, SCLY, SCMH1, SCML2, SCN1B, SCN5A, SCN8A, SCN9A, SCNN1G, SCPEP1, SCRIB, SCUBE2, SCYL2, SDAD1, SDC1, SDC3,
SDC4, SDF2, SDF2L1, SDHAP1, SDHAP3, SDHB, SDHD, SDK1, SDK2, SDR39U1, SEC11A, SEC11C, SEC14L5, SEC22A, SEC22B, SEC23A, SEC23IP, SEC24A, SEC24C, SEC24D, SEC31B, SEC61A2, SEC61B, SEC61G, SECTM1,
SEH1L, SELENOF, SELENOI, SELENOK, SELENOM, SELENOT, SEMA3C, SEMA3F, SEMA4B, SEMA5A, SEMA6A, SEMA6D, SEMA7A, SENP1, SENP2, SEPSECS, SEPTIN10, SEPTIN3, SEPTIN5, SEPTIN7P2, SEPTIN7P9, SEPTIN8, SEPTIN9, SERAC1, SERF2,
SERGEF, SERHL, SERHL2, SERP2, SERPINE1, SERPINE2, SERTAD4-AS1, SESN2, SESN3, SESTD1, SETD3, SETD6, SETD7, SETDB1, SETDB2, SEZ6, SF3A2, SF3B5, SFMBT1, SFR1, SFRP1, SFXN2, SFXN4, SGCE, SGK1,
SGK3, SGMS1, SGO1, SGO2, SGPL1, SGPP2, SGSH, SH2D4A, SH2D5, SH3BGRL, SH3BGRL2, SH3BP1, SH3BP4, SH3GL2, SH3GLB1, SH3PXD2A, SH3PXD2B, SH3RF1, SH3RF3, SHARPIN, SHCBP1, SHH, SHISA3, SHISA4, SHISAL2A,
SHMT1, SHOC2, SHPK, SHPRH, SHROOM2, SHROOM4, SIAH1, SIGLEC9, SIKE1, SIN3B, SIPA1L3, SIRAL1, SIRPB1, SIRT2, SIRT5, SIX2, SKA1, SKA2, SKAP2, SKIC3, SKIC8, SKIL, SKOR1, SKP2, SLAIN1,
SLAIN2, SLAMF8, SLBP, SLC10A7, SLC12A2, SLC12A8, SLC12A9, SLC13A5, SLC15A3, SLC16A10, SLC16A2, SLC16A9, SLC17A5, SLC18A2, SLC18B1, SLC19A2, SLC20A1, SLC22A15, SLC22A17, SLC22A4, SLC24A3, SLC25A12, SLC25A14, SLC25A15, SLC25A16,
SLC25A17, SLC25A19, SLC25A20, SLC25A23, SLC25A27, SLC25A28, SLC25A29, SLC25A32, SLC25A33, SLC25A4, SLC25A40, SLC25A43, SLC25A44, SLC25A46, SLC25A5-AS1, SLC25A6, SLC26A11, SLC26A2, SLC27A1, SLC29A1, SLC29A2, SLC29A4, SLC2A12, SLC2A13, SLC2A14,
SLC2A4, SLC2A6, SLC30A1, SLC30A10, SLC30A2, SLC30A4, SLC30A6, SLC31A1, SLC33A2, SLC35A1, SLC35A3, SLC35A4, SLC35A5, SLC35B1, SLC35D2, SLC35D3, SLC35D4, SLC35E2A, SLC35E2B, SLC35E4, SLC35F1, SLC35F6, SLC35G2, SLC36A1, SLC36A4,
SLC38A11, SLC38A12, SLC38A6, SLC38A9, SLC39A11, SLC39A14, SLC39A3, SLC40A1, SLC43A2, SLC44A1, SLC44A3, SLC45A3, SLC46A1, SLC46A3, SLC48A1, SLC4A1AP, SLC4A4, SLC4A8, SLC52A1, SLC52A2, SLC60A1, SLC66A1, SLC66A3, SLC67A2, SLC6A1,
SLC6A4, SLC71A1, SLC71A2, SLC71A3P, SLC7A1, SLC7A11, SLC7A2, SLC7A4, SLC8A2, SLC9A2, SLC9A3-OT1, SLC9A6, SLC9A7, SLC9A7P1, SLC9A9, SLC9B1, SLC9D1, SLCO2A1, SLCO4A1, SLCO4C1, SLF1, SLFN11, SLFN12, SLFN13, SLIRP,
SLITRK3, SLITRK5, SLX4, SMAD1, SMAD4, SMAD5, SMAD6, SMAD9, SMAGP, SMAP1, SMARCAD1, SMARCAL1, SMARCB1, SMARCC2, SMARCD1, SMARCD3, SMARCE1, SMC1B, SMC2, SMC3, SMC6, SMCO4, SMG1, SMG5, SMG6,
SMG7-AS1, SMG8, SMIM10, SMIM10L2A, SMIM10L2B, SMIM11, SMIM13, SMIM14, SMIM20, SMIM26, SMIM29, SMIM7, SMIM8, SMNDC1, SMO, SMPD3, SMPDL3B, SMURF1, SMYD4, SMYD5, SNAI1, SNAI2, SNAP25, SNAP29, SNAPC3,
SNCB, SND1, SNHG1, SNHG10, SNHG11, SNORA13, SNORA16A, SNORA21, SNORA24, SNORA7A, SNORD115-10, SNORD115-22, SNORD115-7, SNORD116-24, SNORD116-28, SNORD12, SNORD15A, SNORD1C, SNORD2, SNORD25, SNORD26, SNORD43, SNORD45C, SNORD49B, SNORD50A,
SNORD50B, SNORD54, SNORD58B, SNORD68, SNORD74, SNPH, SNRNP200, SNRNP40, SNRPA1, SNRPB2, SNRPD2, SNRPD3, SNRPE, SNRPF, SNTA1, SNX15, SNX16, SNX17, SNX24, SNX25, SNX3, SNX7, SOBP, SOCS4, SOCS5,
SOCS6, SORBS1, SORBS3, SORD, SORT1, SOS2, SOWAHA, SOWAHB, SOWAHC, SOX21, SOX5, SOX8, SP2, SPAG16, SPAG17, SPAG4, SPAG5, SPAG5-AS1, SPAG7, SPAG9, SPARC, SPART-AS1, SPAST, SPATA18, SPATA2,
SPATA24, SPATA32, SPATA33, SPATA4, SPATA7, SPATC1L, SPATS2, SPC24, SPC25, SPCS1, SPCS2, SPDL1, SPDYA, SPECC1, SPEF2, SPEG, SPEN-AS1, SPG11, SPHK1, SPICE1, SPIDR, SPIN2B, SPIN3, SPINDOC, SPINK2,
SPINT1, SPIRE1, SPMIP4, SPNS1, SPNS3, SPOUT1, SPP1, SPPL2A, SPPL2B, SPR, SPRED1, SPRY2, SPRY3, SPRY4, SPRYD3, SPRYD4, SPRYD7, SPSB3, SPSB4, SPTAN1, SPTBN1, SPTBN5, SPTLC1, SPTSSA, SPTSSB,
SPTY2D1, SRCAP, SREBF1, SREBF2, SREK1, SREK1IP1, SRFBP1, SRGAP1, SRM, SRP54, SRP72, SRP9, SRPRA, SRPX, SRR, SRRD, SRRM1, SRRM3, SRSF11, SRSF6, SRSF9, SRXN1, SSBP1, SSBP4, SSH1,
SSH2, SSPN, SSR1, SSR2, SSR3, SSRP1, ST13, ST20-MTHFS, ST3GAL3, ST3GAL4, ST3GAL6, ST7-OT4, ST7L, ST8SIA1, ST8SIA2, ST8SIA5, ST8SIA6, STAC, STAG3L2, STAG3L3, STAG3L4, STAMBP, STAMBPL1, STAP1, STAR,
STARD10, STARD3NL, STARD4, STARD5, STARD9, STAT2, STAT3, STAT6, STAU2, STBD1, STEAP1, STEAP1B, STIP1, STK11IP, STK32B, STK32C, STK33, STK36, STMN3, STON1, STON1-GTF2A1L, STRADA, STRADB, STRIP1, STRIP2,
STRN3, STRN4, STUM, STX11, STX12, STX16, STX16-NPEPL1, STX17, STX18, STX2, STX4, STX5, STX6, STX8, STXBP3, STXBP6, STYK1, SUCLA2, SUCLG1, SUCLG2, SUCO, SUGP2, SUGT1, SUGT1P1, SULF2,
SULT1C4, SULT4A1, SUMF1, SUMF2, SUMO1, SUOX, SUPT16H, SUPT3H, SUPT4H1, SUPT6H, SUPT7L, SUPV3L1, SURF1, SURF2, SUSD4, SUV39H1, SUV39H2, SUZ12P1, SV2B, SVIL, SVOP, SWI5, SWT1, SYCE2, SYCP1,
SYDE2, SYK, SYMPK, SYN2, SYNC, SYNCRIP, SYNGR1, SYNJ2, SYNJ2BP, SYNJ2BP-COX16, SYNPO2, SYP, SYPL1, SYPL2, SYT10, SYT14, SYT3, SYT6, SYT9, SYVN1, SZT2, TAB2, TACO1, TADA2A, TADA3,
TAF1, TAF10, TAF13, TAF15, TAF1A, TAF2, TAF3, TAF9B, TAGLN3, TANC1, TANGO6, TANK, TAOK1, TARS1, TARS2, TASP1, TATDN1, TATDN3, TAX1BP3, TBC1D13, TBC1D15, TBC1D16, TBC1D19, TBC1D2, TBC1D22A,
TBC1D22B, TBC1D30, TBC1D32, TBC1D4, TBC1D7, TBC1D8, TBC1D8B, TBC1D9, TBC1D9B, TBCB, TBCCD1, TBCEL, TBCK, TBK1, TBL2, TBR1, TBX20, TBX3, TCAIM, TCEAL3, TCEAL4, TCEAL5, TCEAL9, TCEANC, TCEANC2,
TCERG1, TCERG1L, TCF12, TCF15, TCF24, TCF3, TCN2, TCP1, TCP11, TCP11L1, TCTA, TCTN1, TDP1, TDRD7, TDRKH, TEAD1, TEC, TECPR2, TEDC2, TEFM, TEKT1, TEKT2, TEKT3, TELO2, TEN1,
TEN1-CDK3, TENT2, TENT4A, TENT5B, TEP1, TEPSIN, TERT, TESK1, TESMIN, TEX19, TEX2, TEX30, TEX9, TFAP2C, TFAP2E, TFB1M, TFCP2L1, TFDP2, TFG, TFIP11, TFPI, TFPI2, TFPT, TGFA, TGFB3,
TGFBR2, TGIF1, THADA, THAP1, THAP10, THAP12, THAP5, THAP8, THBD, THBS1, THBS2, THBS4, THEM6, THNSL1, THOC1, THOC5, THOC7, THRAP3, THRB, THSD1P1, THUMPD2, THUMPD3, THYN1, TIAM1, TICRR,
TIFA, TIGD1, TIGD3, TIGD4, TIGD6, TIMELESS, TIMM10, TIMM13, TIMM17A, TIMM17B, TIMM21, TIMM22, TIMM23, TIMM29, TIMM8B, TIMM9, TIMP1, TIMP2, TIMP4, TINCR, TIPIN, TJAP1, TK1, TLCD1, TLCD3A,
TLCD5, TLE1, TLE5, TLK2, TLR1, TLR2, TM2D2, TM2D3, TM9SF1, TM9SF3, TMA16, TMC7, TMCC3, TMCO1, TMCO4, TMED1, TMED10, TMED2, TMED3, TMED8, TMEFF1, TMEM101, TMEM106A, TMEM108, TMEM116,
TMEM117, TMEM120B, TMEM126A, TMEM126B, TMEM127, TMEM128, TMEM131, TMEM132A, TMEM132E-DT, TMEM138, TMEM143, TMEM144, TMEM145, TMEM147, TMEM150C, TMEM151A, TMEM158, TMEM160, TMEM161A, TMEM161B, TMEM163, TMEM167B, TMEM170B, TMEM171, TMEM176A,
TMEM177, TMEM179, TMEM18, TMEM183A, TMEM183BP, TMEM192, TMEM200B, TMEM201, TMEM205, TMEM208, TMEM209, TMEM213, TMEM214, TMEM216, TMEM219, TMEM220, TMEM221, TMEM230, TMEM232, TMEM234, TMEM244, TMEM25, TMEM250, TMEM253, TMEM255B,
TMEM256, TMEM256-PLSCR3, TMEM258, TMEM263, TMEM266, TMEM267, TMEM272, TMEM38B, TMEM39B, TMEM41A, TMEM42, TMEM43, TMEM44, TMEM45A, TMEM45B, TMEM47, TMEM50A, TMEM52, TMEM54, TMEM59, TMEM60, TMEM63C, TMEM64, TMEM67, TMEM74,
TMEM8B, TMEM9, TMEM94, TMEM97, TMEM9B, TMOD2, TMPPE, TMSB15A, TMSB4X, TMTC2, TMTC3, TMX1, TMX2, TMX2-CTNND1, TMX3, TNFAIP1, TNFRSF4, TNFRSF8, TNFSF9, TNKS, TNPO3, TNRC6A, TNRC6B, TNS2, TOE1,
TOGARAM1, TOM1L1, TOMM20L, TOMM22, TOMM40, TOMM5, TOMM7, TOMM70, TONSL, TOP1MT, TOP2A, TOP3B, TOP6BL, TOPBP1, TOR1A, TOR2A, TOR3A, TOX4, TP53, TP53BP2, TP53INP2, TP53TG1, TPD52L2, TPGS1, TPGS2,
TPI1, TPI1P2, TPM1, TPPP, TPR, TPRKB, TPRN, TPST2, TPTEP1, TPX2, TRAIP, TRAK2, TRAM1L1, TRANK1, TRAPPC12, TRAPPC13, TRAPPC2L, TRAPPC3, TRAPPC4, TRAPPC8, TREML2, TRIAP1, TRIM2, TRIM41, TRIM44,
TRIM45, TRIM46, TRIM59, TRIM6-TRIM34, TRIM61, TRIM7, TRIO, TRIP6, TRIQK, TRIT1, TRMT10B, TRMT11, TRMT13, TRMT1L, TRMT2A, TRMT6, TRNAU1AP, TRNP1, TROAP, TRPC1, TRPC4, TRUB2, TSC1, TSC2, TSC22D1,
TSC22D3, TSEN15, TSEN2, TSEN34, TSFM, TSG101, TSHR, TSHZ2, TSKU, TSLIG3A, TSN, TSNARE1, TSPAN11, TSPAN19, TSPAN33, TSPAN4, TSPAN6, TSPAN7, TSPAN9, TSPYL3, TSR3, TSSK6, TST, TSTD2, TTBK2,
TTC12, TTC17, TTC21A, TTC23L, TTC27, TTC28, TTC28-AS1, TTC29, TTC3, TTC33, TTC39C, TTC4, TTC41P, TTC8, TTF2, TTI2, TTK, TTLL12, TTLL13, TTLL3, TTLL4, TTLL5, TTLL7, TTLL9, TTPA,
TTPAL, TUBA3C, TUBA8, TUBB4A, TUBB4B, TUBB6, TUBD1, TUBE1, TUBG2, TUBGCP5, TUFM, TULP3, TUSC2, TUSC3, TUT4, TVP23C, TVP23C-CDRT4, TWF1, TWIST1, TWIST2, TWNK, TWSG1, TXK, TXLNG, TXN,
TXN2, TXNDC11, TXNDC16, TXNDC5, TXNL1, TXNL4B, TXNRD1, TXNRD2, TXNRD3, TYK2, TYMS, TYRO3, TYW3, TYW5, U2AF1, UACA, UAP1, UBA6, UBA7, UBAP2, UBE2A, UBE2C, UBE2D3, UBE2D4, UBE2E2,
UBE2I, UBE2Q2P1, UBE2S, UBE2V1, UBE2V2, UBE2Z, UBE3A, UBE3B, UBE4A, UBE4B, UBFD1, UBL5, UBL7, UBN1, UBN2, UBR4, UBR7, UBTD1, UBTD2, UBXN10, UBXN2A, UBXN6, UBXN7, UBXN8, UEVLD,
UFC1, UFD1, UFL1, UFM1, UFSP2, UGGT1, UGGT2, ULBP3, ULK4, UMODL1, UNC13A, UNC13B, UNC50, UNC5A, UNC5C, UNC5D, UNC93B1, UNK, UPB1, UPF2, UPF3A, UPF3B, UPK3A, UQCC1, UQCC2,
UQCR10, UQCRC1, UQCRC2, UQCRQ, URB1, URB1-DT, URGCP, UROS, USE1, USH1C, USP10, USP12, USP13, USP14, USP18, USP2, USP20, USP25, USP27X, USP28, USP31, USP32, USP34, USP35, USP43,
USP45, USP46, USP51, USP53, USP6NL, USPL1, UTP14A, UTP15, UTP18, UTP20, UTP25, UTP3, UTP4, UVSSA, UXT, VAMP3, VAMP4, VAMP7, VANGL2, VASH1, VASN, VAV2, VAX2, VBP1, VCF1,
VCF2, VCPKMT, VDAC3, VEGFB, VEGFC, VEZT, VGLL3, VIRMA, VKORC1, VMA12, VMA21, VNN2, VPS13B, VPS13C, VPS16, VPS18, VPS25, VPS26C, VPS28, VPS33A, VPS33B, VPS35, VPS35L, VPS37C, VPS37D,
VPS39, VPS41, VPS45, VPS4A, VPS4B, VPS50, VPS53, VPS54, VRK2, VSTM4, VTI1A, VTRNA1-3, VWA3B, VWA5B2, WARS1, WARS2, WASF3, WASH2P, WASHC2A, WASHC2C, WASHC5, WBP11, WBP2, WBP2NL, WDCP,
WDFY2, WDFY3, WDFY3-AS2, WDPCP, WDR17, WDR18, WDR20, WDR25, WDR27, WDR3, WDR35, WDR38, WDR43, WDR45, WDR47, WDR48, WDR5, WDR53, WDR54, WDR55, WDR5B, WDR6, WDR7, WDR70, WDR74,
WDR75, WDR81, WDR86, WDR90, WDR93, WDSUB1, WFDC1, WFS1, WHAMMP2, WHAMMP3, WIF1, WIPF2, WIPI1, WIPI2, WIZ, WLS, WNK3, WNK4, WNT3, WNT4, WNT7A, WNT9A, WSB2, WSCD1, WSCD2,
WTAP, WWC2, WWC2-AS2, XBP1, XK, XKR7, XKR9, XPA, XPO4, XPOT, XPR1, XRCC2, XRCC6, XRN1, XRN2, XRRA1, XYLT2, YAE1, YAF2, YBX3P1, YES1, YIF1B, YIPF1, YIPF2, YIPF3,
YIPF5, YME1L1, YPEL1, YTHDC2, YTHDF1, YTHDF3, YWHAH, ZBBX, ZBED11, ZBED3, ZBED8, ZBTB17, ZBTB20, ZBTB21, ZBTB26, ZBTB40, ZBTB41, ZBTB43, ZBTB44, ZBTB49, ZBTB5, ZBTB6, ZC2HC1A, ZC2HC1C, ZC3H12C,
ZC3H18, ZC3H6, ZC3H7B, ZC3H8, ZC3HAV1L, ZC3HC1, ZCCHC10, ZCCHC17, ZCCHC4, ZCCHC8, ZCCHC9, ZCRB1, ZDHHC1, ZDHHC13, ZDHHC14, ZDHHC15, ZDHHC16, ZDHHC17, ZDHHC2, ZDHHC23, ZDHHC4, ZDHHC6, ZDHHC7, ZDHHC8BP, ZER1,
ZFAND1, ZFAND4, ZFAT, ZFP3, ZFP30, ZFP37, ZFP41, ZFP62, ZFP64, ZFP69, ZFP69B, ZFP90, ZFPL1, ZFPM2, ZFTA, ZFYVE1, ZFYVE16, ZFYVE21, ZFYVE26, ZFYVE9, ZHX1-C8orf76, ZHX2, ZIC1, ZIC2, ZKSCAN2,
ZMAT1, ZMAT3, ZMIZ1, ZMPSTE24, ZMYM2, ZMYND10, ZNF107, ZNF112, ZNF114, ZNF141, ZNF142, ZNF143, ZNF148, ZNF155, ZNF165, ZNF18, ZNF181, ZNF182, ZNF184, ZNF20, ZNF213, ZNF214, ZNF22, ZNF221, ZNF222,
ZNF223, ZNF23, ZNF230, ZNF232, ZNF233, ZNF234, ZNF235, ZNF239, ZNF24, ZNF248, ZNF25, ZNF250, ZNF252P, ZNF260, ZNF271P, ZNF273, ZNF286A, ZNF286B, ZNF287, ZNF300P1, ZNF319, ZNF32, ZNF321P, ZNF322, ZNF331,
ZNF333, ZNF334, ZNF337, ZNF33A, ZNF33B, ZNF343, ZNF345, ZNF346, ZNF354B, ZNF365, ZNF367, ZNF37A, ZNF37BP, ZNF385A, ZNF396, ZNF398, ZNF408, ZNF41, ZNF410, ZNF425, ZNF428, ZNF43, ZNF433, ZNF436-AS1, ZNF438,
ZNF442, ZNF446, ZNF45, ZNF451, ZNF460, ZNF468, ZNF473, ZNF473CR, ZNF483, ZNF491, ZNF492, ZNF496, ZNF497, ZNF500, ZNF503, ZNF507, ZNF513, ZNF514, ZNF518A, ZNF519, ZNF524, ZNF526, ZNF527, ZNF529, ZNF546,
ZNF548, ZNF554, ZNF560, ZNF561, ZNF568, ZNF571, ZNF572, ZNF573, ZNF576, ZNF577, ZNF584, ZNF592, ZNF594, ZNF597, ZNF599, ZNF605, ZNF607, ZNF619, ZNF620, ZNF621, ZNF623, ZNF624, ZNF627, ZNF628, ZNF629,
ZNF630, ZNF639, ZNF653, ZNF658, ZNF660, ZNF664, ZNF664-RFLNA, ZNF674, ZNF681, ZNF682, ZNF687, ZNF69, ZNF697, ZNF7, ZNF70, ZNF700, ZNF702P, ZNF706, ZNF726, ZNF729, ZNF747, ZNF749, ZNF75D, ZNF76, ZNF763,
ZNF774, ZNF775, ZNF780A, ZNF781, ZNF783, ZNF784, ZNF786, ZNF789, ZNF799, ZNF80, ZNF800, ZNF804A, ZNF805, ZNF81, ZNF813, ZNF823, ZNF829, ZNF830, ZNF833P, ZNF837, ZNF839, ZNF841, ZNF843, ZNF845, ZNF846,
ZNF85, ZNF853, ZNF860, ZNF875, ZNF878, ZNF879, ZNF880, ZNF883, ZNF890P, ZNF91, ZNF99, ZNG1A, ZNG1B, ZNHIT1, ZNRF3, ZP3, ZPBP, ZPBP2, ZRANB3, ZSCAN16, ZSCAN20, ZSCAN21, ZSCAN22, ZSCAN23, ZSCAN25,
ZSCAN30, ZSCAN31, ZSCAN9, ZSWIM2, ZSWIM3, ZWINT, ZYG11B, ZZEF1, ZZZ3
